Organism: Mus musculus
Source: Rat Genome Database disease ontology annotations
Evidence codes: IAGP association of genotype and phenotype; ISO sequence orthology

Genes annotated directly (1):
- Mrap (melanocortin 2 receptor accessory protein): IAGP from MouseDO; ISO from CTD; ISO from OMIM; 1 more

Disease: glucocorticoid deficiency 2
A familial glucocorticoid deficiency that has material basis in homozygous mutation in the MRAP gene, encoding melanocortin-2 receptor accessory protein, on chromosome 21q22.
Identifier: DOID:0061242
Synonyms: familial glucocorticoid deficiency 2; FGD2; GCCD2; MRAP-related condition
Parent terms: is a autosomal recessive disease; is a familial glucocorticoid deficiency; is a Adrenal Insufficiency
